Embryo Loss
Homo sapiens, DisGeNET, curated associations

UMLS: C0752351
Class: Pathologic Function

Associated genes (7):
- GRK2 (G protein-coupled receptor kinase 2): score 0.30; CTD; 1 papers
- SLC31A1 (solute carrier family 31 member 1): score 0.30; CTD; 1 papers
- GPX4 (glutathione peroxidase 4): score 0.30; CTD; 1 papers
- LIF (LIF interleukin 6 family cytokine): score 0.30; CTD; 1 papers
- UBE2N (ubiquitin conjugating enzyme E2 N): score 0.30; CTD; 1 papers
- PARG (poly(ADP-ribose) glycohydrolase): score 0.30; CTD; 1 papers
- LCMT1 (leucine carboxyl methyltransferase 1): score 0.30; CTD; 1 papers
